L-Serine (HMDB00187)
Homo sapiens, Enrichr library HMDB Metabolites

Set type: enzymes and proteins linked to a metabolite
Resource: http://www.hmdb.ca/downloads

Genes (14):
- AGXT (alanine--glyoxylate aminotransferase)
- CBS (cystathionine beta-synthase)
- PSPH (phosphoserine phosphatase)
- SARS1 (seryl-tRNA synthetase 1)
- SARS2 (seryl-tRNA synthetase 2, mitochondrial)
- SDS (serine dehydratase)
- SERINC1 (serine incorporator 1)
- SHMT1 (serine hydroxymethyltransferase 1)
- SHMT2 (serine hydroxymethyltransferase 2)
- SLC1A4 (solute carrier family 1 member 4)
- SPTLC1 (serine palmitoyltransferase long chain base subunit 1)
- SPTLC2 (serine palmitoyltransferase long chain base subunit 2)
- SPTLC3 (serine palmitoyltransferase long chain base subunit 3)
- SRR (serine racemase)
